iModulon: Unchar-21 iModulon
Species: Bradyrhizobium diazoefficiens USDA 110
Database: iModulonDB, dataset modulome
Regulator: Unchar
Function: Unknown
Category: Uncharacterized
Method: independent component analysis of an RNA expression compendium
Expression variance explained: 0.17%

Member genes:
- blr3279
- blr4764
- blr2123
- bll8177
- bll8212
- blr8289
- bsr2127
- blr5632
- bll7009
- blr8233
- bsr4099
- bll2172
- blr0013
- bll0394
- bll3979
- blr6419
- bll6855
- bll7704
